resistance to chemicals: increased (echinocandin)
Candida albicans SC5314, Candida Genome Database phenotype annotations

Parent terms: is a resistance to chemicals: increased

Genes whose perturbation gives this phenotype (3):
- GSL1 (Gsl1p): unspecified, unknown ploidy, classical genetics PMID:34064200
- PTC2 (type 2C protein phosphatase): null, homozygous diploid, classical genetics PMID:39908105
- GSC1 (1,3-beta-glucan synthase): unspecified, unknown ploidy, classical genetics PMID:34064200
